microRNA: hsa-miR-449a
Species: Homo sapiens
Database: ENCORI (starBase), predicted sites supported by Argonaute CLIP-seq

Targets (1628):
CAPNS1, CLDN1, CYB561A3, ST6GALNAC6, PHLPP2, ZHX2, MAP3K14, LNX2, DPAGT1, TATDN2, GCH1, SNAP29, ZBTB34, GOSR1, TIMM8A, MTURN, CERK, FOXN3, SAMD4A, TACSTD2, KCNRG, CDC14B, FOXM1, LZTFL1, HSPB6,
AC131160.1, ECHDC3, NEDD4L, BCL7B, RHEB, GSN, EIF2AK4, SLC7A6OS, ARID1B, GPX3, ZIC5, PPP6R2, TRAM2, SLC29A1, RPRD1B, MAST3, TOP2B, PLSCR3, NCDN, NARF, SYVN1, CDK18, SRCAP, IFNAR1, HAS3,
TRIM2, RNF169, SFT2D3, SERINC1, CDV3, VPS37B, TMED8, ARMC7, PYGB, LCLAT1, TPRN, NRBP2, ZNF605, ZNF644, PIK3CB, SNCA, STMP1, NFRKB, NAV3, PHF19, ARL8B, BCL2, RPL36, TBC1D2, SEC61A1,
MFSD2B, TPPP, SOCS6, ABLIM1, CPA4, LEF1, SYT11, SNRPN, MYC, PATZ1, CSNK1G3, STX1A, C2CD5, JPH1, TRIM37, LPGAT1, NECTIN1, RECK, HNRNPA3, PPARD, MYO5A, NDC1, PRRC2C, SLC19A2, PGAP4,
AFDN, EI24, CBLN4, STING1, LMBR1L, SVIL, KLRC4-KLRK1, NAP1L2, KCNMA1, TMSB10, RPL3, NCOR2, FKBP1B, KLF10, MRPL33, PAMR1, HNRNPC, MTX3, MARCHF8, SLC66A2, TMEM33, GM2A, ADAM11, SRXN1, PCDHGA12,
ZNF652, NDST1, MIMS1, TANC2, AXIN2, CCDC117, PDE4B, APLP2, MTCL2, CYREN, KLRK1, DDX10, CSNK1A1, RNF125, SOCS4, SMPD1, ALG3, CERS6, CDK19, RPS23, ZNF513, MCM2, NONO, PINK1, HMMR,
TGFBR3, ARMC6, METTL16, ATP1A2, RFLNB, ADAT1, AGT, TOPORS, MPV17L2, DGCR2, SEC16A, CCN5, WASHC5, DHCR24, MLEC, LPP, ZNF142, HNRNPUL1, ASCC3, PRKX, ERP29, APOB, RFX3, ERMP1, GTPBP4,
DDN, VAMP2, LATS2, GALNT7, ATXN7L3B, SERPINB2, SEPTIN3, AMPD2, BMPR2, UBA1, FRK, LCP1, RHOT2, TBC1D22A, SLC44A2, NKX3-1, FXN, NEDD8, DFFA, LIMCH1, SURF4, KCTD17, TIMM13, DENND5A, TMEM129,
PCF11, ANKRD13A, FGFR1, ZDHHC16, BCAM, PLPP5, FAM53C, MED13, STX17, TGIF2, REPIN1, SLC29A4, RXYLT1, SLC16A1, DNMBP, ANKRD17, SLC37A3, ATG5, EHD2, DBNL, NPHP3, MAGT1, UBN1, SRRM4, GPR107,
JAM3, USF3, ADD2, MTUS1, SH3GL1, BHLHE41, SIK2, ZMPSTE24, SLC7A1, NOP56, STOM, AK4, ROCK2, CDC37, RALY, ARFGEF3, PIAS1, TTC19, WTAP, TMEM250, PUM1, WDR41, XYLB, F11R, RHOBTB3,
KLHDC3, MICALL1, ERGIC1, RBM23, PPM1L, AL121758.1, FOXN2, CRTC3, HOOK3, AMOTL2, PARD6B, ACVRL1, SLC38A1, CDKN1C, TAGAP, AC011530.1, CDON, TNFRSF1A, VEGFA, DCUN1D4, MAP9, P3H2, MTMR10, TM9SF2, ADCY1,
CDKN2A, MYRF, THBS1, ASXL2, CIC, RB1, PNPLA3, TAF3, ZNF800, DYRK2, FSD1L, EEF1G, JMJD8, RPL32, TSN, ATP5IF1, SURF6, SYNPO, DENND1A, SRPRB, VWF, ITGA6, HACE1, SCML2, CCL22,
NSUN6, ACBD3, CNOT6, RDX, EIF4G1, SKI, CPSF6, CTPS1, HDLBP, PRKAA2, DIXDC1, EP300, NBL1, GJC1, PPP2R5C, FGFRL1, AP1G2, VTCN1, FDFT1, ACTR8, MTA2, CSNK2A1, CHST3, FAM89A, NISCH,
PDCD4, RELN, MAP2K3, ANKRD10, PSME3, JCAD, TBC1D5, STX6, AC007192.1, PCDHGB7, SUPT6H, BABAM2, ARHGAP35, AC124312.1, ITSN1, GNL3L, CD276, ADAMTS9, EIF4A1, NDRG1, SETD1A, MED19, CTCF, IL6R, KIF5A,
NFE2L1, MBOAT1, RTL8A, PTPRE, SHCBP1, PCNX4, E2F5, ASAP1, MEGF10, NOL4L, KCTD10, RANGAP1, TGFBI, KHDC4, ATXN2L, ERC1, MOB1B, TFAP2A, SP1, CAP1, UBE2R2, PPP1R12B, SOX9, MGAT1, JAG1,
FANCA, TFRC, YY1, ALDH3B2, PALD1, RAB11FIP2, PPP1CC, COX7A2, TMEM63A, OGDH, RAB29, CDC23, SLC2A8, STRAP, FOXK2, R3HDM1, PRLR, SEPTIN9, KSR2, ZCCHC14, PTP4A2, GALNT2, ZC3H7B, PRR12, PPP2R5D,
OTULIN, PRKCB, HMGCS1, PCDHGA2, PCDHGA8, CARM1, ADAM19, PCDHGA6, GATA3, LARP4, BTG2, CALD1, PIF1, PYGO2, HNRNPH2, DERPC, PALM2AKAP2, DSTYK, MOV10, STARD4, TNKS, AL157935.2, PIK3R6, RAB1B, CHAMP1,
TP53I11, PIGQ, CEP55, INSIG1, UBALD2, POLL, RHPN1, PAPOLA, PPARG, PKIA, SH3PXD2A, ANK3, LZTS3, NCOA6, CLOCK, AFF4, GRHL2, ALDH1A2, RTN4, SYT4, ATP1B3, LMNB2, AL162417.1, HPCAL1, MYO18A,
BRPF3, ARF3, TNFAIP8, GNAL, MOCS2, ATP1B1, SGTA, INHBB, CD47, MAP3K7, THBD, PCDHGB1, PLAGL2, CAST, TIMM17B, GBF1, GSTM3, PEAK1, PPARGC1B, NUP50, MIER3, TRIM32, DDB1, CD200, SIAE,
NPHP3-ACAD11, LETM1, IRF4, SNTB2, BTBD2, SEMA4B, DOCK9, SHMT1, ECE1, CUX1, PCDHGA10, D2HGDH, PITPNM2, KREMEN1, LITAF, DHCR7, MARVELD1, RNF44, TBL1XR1, VCF1, KDM7A, NKAPD1, TMEM170A, UBR4, SETD4,
CBX2, VTI1B, EDIL3, AKIRIN2, PPP3R1, UBP1, TP53INP2, SV2B, ASH2L, RAB3C, KIAA1191, PON2, BPNT2, AFF2, IRAK3, ANKS1A, EIF2AK1, AMZ2, SPTLC2, KICS2, TIMM10, C5orf24, MET, MTMR12, CTSA,
PVR, NPNT, SYNGR2, BLZF1, ERN1, RHOJ, ZNF710, TRIB2, FOXP4, CBFB, SLC25A44, GOLPH3, FBXO46, YPEL1, TMUB2, MAP7D3, IL2RB, VWA1, C2orf69, FSTL3, PTAR1, ELMOD1, CDC42SE1, TCF4, MKLN1,
DDX47, SVIP, AKTIP, PIK3R2, NUP214, KDM2A, PAN3, NSA2, VAMP3, OXSR1, TOMM7, NAA50, AC068946.2, SLC35G2, HIF1AN, PPP4R2, CLIP3, KANSL2, MBD3, CMIP, XBP1, MSANTD3-TMEFF1, RRAS2, ARID4B, RLIG1,
SEH1L, CD59, SRRT, PIKFYVE, NFAT5, LONRF1, IRF2BP2, SV2A, PCDHGC3, RPUSD1, LYPD3, AKAP1, CELSR2, JRK, PCDHGA3, FAM111B, IGFBP1, SHMT2, GRB10, GON4L, TRIM13, DTX3L, SLC30A7, SRC, ANKRD12,
MMS19, PLEKHH2, ESPL1, EFNB1, PCDHGA5, NUB1, TRNP1, MDM4, FBXL19, UBE2QL1, JUP, LAMC1, XIRP1, ADAMTS4, SLC48A1, ZZZ3, SLC25A13, FAM169A, SLC38A12, ISLR, TTYH3, RNF34, HECTD1, ASB1, STK35,
SMU1, SFXN5, RTL8C, SDHC, TOR1A, ZNF789, NUP62, TRIM41, AREL1, AP3S2, EEIG1, MRPS7, SNX12, SLC39A3, RAPGEF5, SLX9, DKK1, TMEM14A, CGGBP1, CREG1, ZNF831, PCDHGB5, HSPG2, ZMYND11, PMEPA1,
PCDHGA4, TMEM184B, ATP7B, ZMYM3, CD68, ANKRD13B, LPCAT3, MAGI1, GRB2, CREB3L2, BRAF, FSTL4, TGS1, HK1, SZRD1, MEX3A, BRD4, PDGFB, M6PR, SUPT16H, PHKB, MTHFR, NAMPT, NIPSNAP1, NOTCH2,
ARID2, SIPA1L1, FIGN, SEMA6D, PHACTR4, EIF4EBP2, N4BP1, SMAD4, ZDHHC8, SFMBT2, PEA15, AP002748.5, LRRC40, FNDC3B, ARHGEF3, DMWD, CAVIN1, DCAF5, SIRT1, PGM2L1, ZXDB, ALAD, HCFC1, PTGFRN, GFRA1,
LYST, MCM6, CDC25A, ECI1, MRPL10, ROGDI, RDH11, COG3, TENT4A, ADGRE5, KRAS, SHPK, PPM1F, FYCO1, MAPRE2, PNPO, FBXW10B, UBL3, WDFY3, CSNK2A3, RAP1GDS1, MPHOSPH6, CLCN3, COL2A1, CREB1,
GPAM, SAT1, AC027796.3, BAK1, MLST8, SCAMP1, YWHAZ, FZR1, MAML1, FAM222B, OAZ2, PGAP1, PROX1, TOLLIP, QARS1, PCYOX1, PCBP2, LTBR, PPFIA1, TSEN15, PXN, MAGEA2B, IDH1, ITPKB, HP1BP3,
CKAP4, MFAP4, PCDHGA7, HIP1R, CHERP, ZBTB10, SEMA3A, SACM1L, SNAPC1, JMJD1C, ZSCAN29, BTRC, TPP1, RALA, GCN1, KCNK6, CYBRD1, THEM6, TSKU, TUFT1, RNF152, SF3B3, UQCC6, TMEM43, CAV2,
SEMA4C, IFI35, TP53INP1, IGF2BP3, EDEM3, EPHA4, ARF6, RCC2, NFKBIA, RANBP10, PCDHGB4, TM9SF3, ZBED6, GATAD2A, CTTNBP2NL, ARSJ, HUWE1, SATB1, TRIM54, TXNIP, FYRD1, ASB6, CCNE2, KLF4, PFKFB3,
UBN2, PCDHGB6, ADNP, SEPTIN11, PURB, ACVR2B, MCFD2, COL6A3, ZNF367, TAF8, NEMP1, TACC1, AC000093.1, TARBP2, ENTPD4, PRG4, FCHSD2, BCL9L, PLXNA3, AKIRIN1, CNTNAP1, IBTK, PUM2, SLC4A7, BRPF1,
SH3BP2, USP31, CCDC50, KBTBD6, MYCN, FOXP2, CDKN1B, BCL2L13, CASKIN2, NUP43, TMEM167B, ERLIN1, GLCE, TTL, BCL11B, ARPP19, SWAP70, UNG, SENP1, CTDSPL, SPTY2D1, DOLPP1, PLXNA2, SEPTIN5, FAM171A1,
UBXN7, ACTN2, ERBIN, MTF1, HNRNPA1, SSR3, TTPAL, COPZ1, PCDHGA9, DNAJC13, TRAFD1, ICMT, DAG1, ZSCAN9, IGSF3, POLR2G, ADAM10, NCK2, CYRIB, RAB36, TSTD2, MTMR9, CDK6, LONRF3, TNPO1,
PID1, TGFBR1, IRGQ, PGRMC2, TMEM130, MCL1, SRPK2, PLPP3, B3GAT3, RBM33, MBD6, LDLR, PREPL, RBFOX2, ANP32A, TBC1D2B, TCF19, STAG2, MIDEAS, ZNF518B, KMT2D, PLCXD3, NETO2, CPSF7, DPP3,
PEG10, FKBP8, NCEH1, JMJD4, LGR4, MTAP, NCOA4, YTHDF1, WASL, NUDT8, GPALPP1, KIAA0319L, FASN, NAV2, PGAP3, ACTN4, MPRIP, TMEM109, PCDHGB3, GINS3, HNF4A, GPX8, SNRNP70, RASGRP3, FANCI,
GTF2F1, ATP5F1D, PCDHGA11, ZNF532, CPEB2, TRIM33, TNRC6A, UBTF, COMMD9, ZC3H7A, ZBED3, VPS39, REST, TGFBR2, RRP1B, ORMDL3, TRIO, KIAA1217, ADAM12, SDC1, CCNG1, PET117, HSPA13, RALGDS, ATXN7,
NRXN3, SFXN2, ATF7, NSD1, RAB5IF, NOLC1, DCAF7, RAC2, CNOT4, ZNF282, CSRP1, ELL2, UBE2G1, PAICS, DICER1, SATB2, ATP6V0A2, CELF2, PAQR3, NRN1, SH3PXD2B, SMARCC1, RRAGD, CPSF4, BBS1,
PALS1, TAOK1, MAP3K11, ZFHX3, SPSB4, SEC13, SULF2, RCOR3, PNRC2, TNRC18, MOAP1, TRANK1, XPO7, TGIF2-RAB5IF, MARCKS, HDAC1, ANKRD52, CCNL2, NPTX1, ZNF783, HPCAL4, ARHGAP29, SRGAP2, ARHGAP30, CCNA2,
NHERF1, C12orf57, OVOL1, ZCCHC24, GNAI2, HILPDA, ABLIM3, AGTRAP, PIP5K1A, GOLT1B, TMED10, JARID2, ATM, PRKCH, GAS1, APH1A, AC009690.1, PODXL, ZC3H11A, DNM1L, PRPS1, PROSER3, GATA4, DBN1, SPATA2,
NOTCH1, ST8SIA3, LNPK, EFCAB14, HPSE, EFHD2, SNURF, MCAM, RAF1, CHST12, ST3GAL1, ZSCAN2, ABI2, P4HA2, USP22, DEPP1, ZNF501, PAFAH1B2, PTPN4, ZC3H15, DHTKD1, NT5C2, SLC25A23, AP001931.2, PACSIN1,
TAX1BP3, FAM120AOS, IDH3A, CMTM4, RTF1, HOXA13, LLGL1, PLCG1, SLC27A4, HGS, LIMA1, CSDC2, PALLD, KPNA4, DCTN5, AEN, LRRC58, LONRF2, FAM219A, C2CD2, EMC1, ZMYM4, PNPLA8, FANCD2, PI4KB,
ANKRD1, CERS2, UGCG, TOB2, ELAVL2, YWHAG, TMEM25, CFLAR, TGM2, ETNK1, ZNRF1, SLC26A1, ARGLU1, RRM2B, MTCL1, CORO2B, MKI67, RNF31, ALPK3, TIMM10B, KAT14, GOLPH3L, UBR1, GTF3C4, ADAMTS1,
MARCKSL1, CDIP1, NUP210, CELSR3, GFAP, GSPT2, IQGAP1, STRN3, TEP1, XPC, HTRA1, COPB1, PCSK7, MACF1, POGZ, B4GALT1, AAGAB, VAC14, ARID3A, FKBP9, POU2F1, EXOSC6, LARP4B, RNF24, IFNLR1,
UNC13B, PTPRG, STC1, DHX40, ZC3H4, TRIM35, ADIPOR2, USP47, DDX17, YY1AP1, BMF, G3BP1, API5, ZNF304, ZNF264, UBXN2B, PCNX3, SUN1, CIRBP, KLHL12, ZNF148, ITCH, RPL37A, RAB31, RRAS,
MBP, RNF38, NFYC, TIMP3, SAP30BP, MARVELD2, UBE2W, EEF1B2, PDSS1, ZDHHC23, SNCG, PRSS21, PLEKHA1, JADE2, AHNAK, TM7SF3, AXL, C11orf68, CPD, SLC36A1, CKAP2, IL1R1, AC091551.1, PLOD1, SCN2A,
STK38L, RUSF1, MYH9, LIMD2, TFDP2, CD151, AC132217.2, GMFB, ANGEL1, TMEM181, SPOPL, IGF2, CRK, MRGBP, DRC4, ATG9A, PRDM13, FLOT2, GMNN, CNP, ATXN7L3, CPEB3, AP1S2, NAP1L5, SLC25A36,
GLRX5, RETREG1, TNFAIP1, ZBTB20, SLC39A10, LLPH, CAMTA1, RC3H1, NUDCD3, VAT1, RAB6B, MEX3C, TMEM167A, SLC7A6, RAI14, ZFP36, MPEG1, TNRC6B, OGT, PER2, COL4A2, CASP7, SNAI1, CALCRL, MAFF,
ZFPM1, EGLN2, BCAS3, MAP1A, PDCD10, NEO1, INTS8, REEP3, ARHGAP1, PPP6C, NFIX, MAP2, IKZF5, USP54, PSD3, SLC6A6, ABCF3, ARHGDIB, TM4SF1, KMT2A, RASSF5, CCND1, STAT3, GLTP, LDHA,
TTYH2, SCD5, TNS3, EMSY, ARSB, SELENON, RRP36, ANXA5, CAMTA2, CAMKK1, RBBP7, ANP32B, ILF3, BLTP3A, RAB21, ABHD12, TMEM259, PDXK, NIN, CACFD1, ETS1, NAV1, ZBTB38, PLCB1, TMEM164,
FAM76A, MYCBP2, SHOC2, KDM5C, HGH1, PRXL2A, PREB, SRPRA, CREB5, CCDC43, NUMBL, HMGN4, SLC35D2, RNF213, SLC71A2, CDC42SE2, SUCO, PTPA, ZSWIM1, GSE1, SAR1A, RTL8B, PGAM1, SEC22C, MFN2,
PPIG, GRSF1, LRP6, STK39, SEC24C, PGD, TSPAN14, LPIN1, USP3, CHD1, FSTL1, NTN4, COLGALT1, PJA2, USF1, ZNF395, TSPYL1, CCND2, TAB2, TMEM79, IGFBP3, BAZ2A, MAP6D1, MPI, INPP5D,
GLS, ATP9A, MAN2A2, ARL5B, CBX6, BTBD3, TPD52, ATP11C, CMTR1, ECEL1, MIER2, APOLD1, SPTAN1, VCL, FKBP1A, RGS4, SYT1, FAM167A, FOXP1, PCDHGB2, GABARAPL2, ANAPC11, HIKESHI, AMER1, GRM2,
EVI5L, TRAPPC6B, GNAS, MID1, POMGNT1, SNIP1, NPLOC4, ZNF428, IGFBP5, RAPH1, MFSD12, AC106886.5, MGAT4A, VPS4A, MKNK2, ZNFX1, IMPDH1, UBL4A, USP7, XPR1, PTGES2, NBR1, CITED2, KTN1, CELF6,
RXRA, ARPC5, TEX261, MAP4K4, CACNA1E, SORBS1, PRDM16, HYCC2, SYNGR1, ELMO1, USP15, CDS2, ASPNAT, GNG12, FMNL3, PPP1R15B, TXN2, RAB3B, SFT2D1, UBE2O, WIPI2, VPS41, KANK2, HID1, GORASP2,
MESP1, BSN, CTNND1, DR1, ZNRF3, AL136295.5, DGKZ, SNX13, ARRDC3, ZER1, KPNA6, HSD11B1L, SPPL3, XPO4, AC093512.2, PIP4K2A, FBN1, TICAM1, ATP2B4, LHX2, B4GALT2, E2F3, BASP1, LRPAP1, MAP3K2,
EFNA3, ZNF561, COPS7B, GID8, TPI1, CREBRF, GNPTAB, CLDN12, SF3A2, KLC2, TM9SF4, TMEFF1, ADO, ZBTB5, GDAP1, CTSB, VKORC1L1, FZD1, ATG2A, AC022384.1, AC008763.3, PML, PRKACB, BIRC5, ASH1L,
GRIN1, TBC1D13, VPS72, CXCL12, RTL6, PCDHGC4, GCLM, RAD23B, RTTN, DNAJB1, GNAQ, UBAC2, GIGYF1, UBE2L3, IGF1R, FOXRED2, DYNC1H1, ZHX3, LIMK1, C1orf159, GRAMD2A, ABHD4, SPTBN2, CTNND2, PCDHGC5,
UBE2K, KANSL3, SLC30A9, STEAP2, PXDN, ATP13A3, GLUL, DAAM1, HSD17B10, PPM1A, RARA, PDGFRA, NDOR1, ATMIN, SOX4, ATP6V0B, TMEM256-PLSCR3, SCD, CHD5, RAP2C, AASDHPPT, ZFHX4, LYPLAL1, PLEKHA5, AZI2,
MAP2K1, CORO1C, DHRS13, HOXB8, SLC25A22, ADGRL1, ABL1, ZNF275, MAK16, JPT2, SSR2, RNF41, PHF6, FZD5, ERBB2, GNPNAT1, PPIL2, CHTF8, ACSL4, SAMD4B, RIT1, FNBP1L, TECPR2, SMC1A, TULP4,
PAG1, PCDHGA1, CSNK2A2, ARK2N, VOPP1, HIPK1, ZYG11B, FLRT2, LAMB2, ATL2, AL591806.2, CBX3, NCOA1, OAS3, CAPRIN2, MYOF, LYSMD3, TCF12, CNST, MTDH, LRSAM1, DUSP3, CASP2, LASP1, FMNL2,
CTDSP2, NAGPA, KIF11, SPEN, EMP1, ZNF281, BAG3, STK25, AKAP13, DORIP1, PAK1, BAX, MYADM, KCTD13, MYL9, RAD9A, NUMB, AIF1L, EPB41, FOSL1, MEF2D, DDX21, DCBLD2, MPP2, NBN,
AP002990.1, HS2ST1, H2AZ2, PPP4R1, WASF1, MLLT3, PSMB6, PARVA, TMBIM1, NEDD4, TRAPPC5, PCLO, PCDH1, NPTN, HCN3, FOXK1, COA7, SGPP1, TBC1D25, NF1, PACS1, ARHGAP25, PRPF38B, DNAJC14, COL18A1,
KCNJ8, RGMB, ALDOA, SERPINE1, MFHAS1, PPP1R3E, KIAA1549L, SLC5A3, CRABP2, CCN1, SLC6A9, GPSM2, RPS6KA4, HNRNPUL2, ZNF512B, RPIA, HOXC8, SEMA5B, PDE7A, ZDHHC3, QPRT, NSD2, ANK2, MAGEA2, TENT5A,
TMEM80, WASF2, GOSR2
